Organism: Homo sapiens
Source: Alliance of Genome Resources disease annotations
Evidence codes: IEA electronic annotation

Associated genes (1):
- NF2 (NF2, moesin-ezrin-radixin like (MERLIN) tumor suppressor): implicated via orthology, IEA based on nf2b (Dre)

Further genes annotated to more specific terms (2):
WDR19 ANGPT2

Disease: choledochal cyst
A bile duct disease characterized by cystic dilation of one or more extrahepatic or intrahepatic bile ducts.
Identifier: DOID:899
Synonyms: Bile Duct Cyst; bile duct cysts; biliary cyst; Choledochal Cysts; Choledochal Cyst, Type I; Choledochal Cyst, Type II
Parent terms: is a bile duct disease; is a Digestive System Abnormalities; is a Cysts
Child terms with annotated genes: Caroli disease (2)
